TRR2 (Saccharomyces cerevisiae): relations recorded in curated interaction databases

TRR2 interacts with CCR4 (BioGRID) [PMID 29158339]; NAB2 (BioGRID) [PMID 19840948]; SLF1 (BioGRID) [PMID 22271760]; SSA1 (IntAct) [PMID 19536198]; SSA2 (IntAct) [PMID 19536198]; TRR1 (IntAct/BioGRID) [PMID 16429126, 16554755, 18719252, 20826334, 22940862].